Organism: Drosophila melanogaster
Source: miRecords validated targets

Validated targets (6):
- BobA (Brother of Bearded A): PMID 16330759
- E(spl)m4-BFM (Enhancer of split m4, Bearded family member): PMID 16330759
- E(spl)malpha-BFM (Enhancer of split malpha, Bearded family member): PMID 16330759
- E(spl)mdelta-HLH (Enhancer of split mdelta, helix-loop-helix): PMID 16330759
- grim (grim): PMID 15989958
- skl (sickle): PMID 15989958

microRNA: dme-miR-11
